# HLA-DQA1

Organism: Homo sapiens
Source: miEAA, NPInter mature

microRNAs (31):
- hsa-miR-29b-2-5p
- hsa-miR-550a-3p
- hsa-miR-4269
- hsa-miR-3155a
- hsa-miR-659-3p
- hsa-miR-484
- hsa-miR-200c-3p
- hsa-miR-365a-3p
- hsa-miR-1272
- hsa-miR-593-3p
- hsa-miR-29a-3p
- hsa-miR-3201
- hsa-miR-216a-3p
- hsa-miR-412-3p
- hsa-miR-29c-3p
- hsa-miR-877-3p
- hsa-miR-651-5p
- hsa-miR-513b-5p
- hsa-miR-143-3p
- hsa-miR-1910-5p
- hsa-miR-1287-5p
- hsa-miR-3189-3p
- hsa-miR-1299
- hsa-miR-323a-3p
- hsa-miR-105-3p
- hsa-miR-1915-3p
- hsa-miR-4283
- hsa-miR-3130-3p
- hsa-miR-1231
- hsa-miR-140-3p
- hsa-miR-624-3p
